# protein localization to microtubule

Organism: Xenopus tropicalis
Source: Gene Ontology annotations
Aspect: biological process
Evidence codes: IBA biological aspect of ancestor; IEA electronic annotation; ISS sequence or structural similarity

A process in which a protein is transported to, or maintained at, a microtubule.

Genes annotated directly (5):
- mapre2 (microtubule associated protein RP/EB family member 2): involved in, IBA
- mid2 (midline 2): involved in, IBA
- mapre3 (microtubule associated protein RP/EB family member 3): involved in, IBA
- mid1 (midline 1): acts upstream of or within, IEA
- mapre1 (microtubule associated protein RP/EB family member 1): acts upstream of or within, ISS | involved in, IBA

Further genes annotated to more specific terms (2):
- gas2l2 (growth arrest specific 2 like 2)
- gas2l1 (growth arrest specific 2 like 1)

Identifier: GO:0035372
Synonyms: protein localisation to microtubule
Parent terms: is a protein localization to microtubule cytoskeleton
Child terms with annotated genes: protein localization to spindle microtubule (1); protein localization to microtubule end (2); protein localization to cytoplasmic microtubule (1)
